# Liver-fibroblast

Organism: Homo sapiens
Source: Enrichr library Tabula Sapiens
Set type: marker genes of a cell type
Resource: https://tabula-sapiens-portal.ds.czbiohub.org/

Genes (100):
- MT-ND5 (mitochondrially encoded NADH dehydrogenase 5)
- RPL28 (ribosomal protein L28)
- RPL9 (ribosomal protein L9)
- CALD1 (caldesmon 1)
- CEBPD (CCAAT enhancer binding protein delta)
- RPS14 (ribosomal protein S14)
- EEF1A1 (eukaryotic translation elongation factor 1 alpha 1)
- MT-ND2 (mitochondrially encoded NADH dehydrogenase 2)
- MT-ND3 (mitochondrially encoded NADH dehydrogenase 3)
- MT-ATP6 (mitochondrially encoded ATP synthase 6)
- RPS7 (ribosomal protein S7)
- SPARC (secreted protein acidic and cysteine rich)
- PTMA (prothymosin alpha)
- FTH1 (ferritin heavy chain 1)
- IFITM3 (interferon induced transmembrane protein 3)
- RPL8 (ribosomal protein L8)
- SPARCL1 (SPARC like 1)
- RPS3A (ribosomal protein S3A)
- RPLP1 (ribosomal protein lateral stalk subunit P1)
- RPS6 (ribosomal protein S6)
- VIM (vimentin)
- MT-ND4 (mitochondrially encoded NADH dehydrogenase 4)
- RPS27A (ribosomal protein S27a)
- MT-CO2 (mitochondrially encoded cytochrome c oxidase II)
- RPS15 (ribosomal protein S15)
- RPL21 (ribosomal protein L21)
- ACTG1 (actin gamma 1)
- RPL26 (ribosomal protein L26)
- ACTA2 (actin alpha 2, smooth muscle)
- RPL39 (ribosomal protein L39)
- RPS19 (ribosomal protein S19)
- RPL34 (ribosomal protein L34)
- EIF1 (eukaryotic translation initiation factor 1)
- RPS13 (ribosomal protein S13)
- TIMP1 (TIMP metallopeptidase inhibitor 1)
- RPL18A (ribosomal protein L18a)
- RPS4X (ribosomal protein S4 X-linked)
- B2M (beta-2-microglobulin)
- RPS18 (ribosomal protein S18)
- JUND (JunD proto-oncogene, AP-1 transcription factor subunit)
- GAPDH (glyceraldehyde-3-phosphate dehydrogenase)
- RPS28 (ribosomal protein S28)
- RPS27 (ribosomal protein S27)
- RPL37A (ribosomal protein L37a)
- MT-ND4L (mitochondrially encoded NADH 4L dehydrogenase)
- IGFBP5 (insulin like growth factor binding protein 5)
- MT-CO1 (mitochondrially encoded cytochrome c oxidase I)
- RPL14 (ribosomal protein L14)
- RPL18 (ribosomal protein L18)
- MT-ND1 (mitochondrially encoded NADH dehydrogenase 1)
- TMSB4X (thymosin beta 4 X-linked)
- RPS15A (ribosomal protein S15a)
- H3-3B (H3.3 histone B)
- MYL9 (myosin light chain 9)
- FOS (Fos proto-oncogene, AP-1 transcription factor subunit)
- IGFBP7 (insulin like growth factor binding protein 7)
- RPL5 (ribosomal protein L5)
- RPL36 (ribosomal protein L36)
- MT2A (metallothionein 2A)
- DSTN (destrin, actin depolymerizing factor)
- COL3A1 (collagen type III alpha 1 chain)
- ADIRF (adipogenesis regulatory factor)
- RPS23 (ribosomal protein S23)
- RPL32 (ribosomal protein L32)
- TPM1 (tropomyosin 1)
- C11orf96 (chromosome 11 open reading frame 96)
- DCN (decorin)
- MT-CO3 (mitochondrially encoded cytochrome c oxidase III)
- NACA (nascent polypeptide associated complex subunit alpha)
- TMSB10 (thymosin beta 10)
- TPT1 (tumor protein, translationally-controlled 1)
- RPL15 (ribosomal protein L15)
- COL1A1 (collagen type I alpha 1 chain)
- JUN (Jun proto-oncogene, AP-1 transcription factor subunit)
- COL1A2 (collagen type I alpha 2 chain)
- RPL12 (ribosomal protein L12)
- SRP14 (signal recognition particle 14)
- RPL30 (ribosomal protein L30)
- COL6A2 (collagen type VI alpha 2 chain)
- RPL6 (ribosomal protein L6)
- MGP (matrix Gla protein)
- MYL6 (myosin light chain 6)
- MT-CYB (mitochondrially encoded cytochrome b)
- RPL41 (ribosomal protein L41)
- BGN (biglycan)
- RPL19 (ribosomal protein L19)
- ZFP36 (ZFP36 zinc finger CCCH-type)
- RPL35A (ribosomal protein L35a)
- RPL3 (ribosomal protein L3)
- TAGLN (transgelin)
- RPS8 (ribosomal protein S8)
- HSP90AA1 (heat shock protein 90 alpha family class A member 1)
- ADAMTS1 (ADAM metallopeptidase with thrombospondin type 1 motif 1)
- RPL37 (ribosomal protein L37)
- HSPA1A (heat shock protein family A (Hsp70) member 1A)
- RPLP2 (ribosomal protein lateral stalk subunit P2)
- LGALS1 (galectin 1)
- RGS5 (regulator of G protein signaling 5)
- RPL11 (ribosomal protein L11)
- RPS24 (ribosomal protein S24)
